Organism: Macaca mulatta
Source: Gene Ontology annotations
Aspect: molecular function
Evidence codes: IBA biological aspect of ancestor; IEA electronic annotation

Genes annotated directly (1):
- AGRN (agrin): enables, IBA

Genes annotated directly: enables, IEA (10):
- A0A1D5QE29
- ANGPT4 (angiopoietin 4)
- AREG (amphiregulin)
- BTC (betacellulin)
- DGKQ (diacylglycerol kinase theta)
- EGF (epidermal growth factor)
- EREG (epiregulin)
- GREM1 (gremlin 1, DAN family BMP antagonist)
- HBEGF (heparin binding EGF like growth factor)
- VEGFA (vascular endothelial growth factor A)

GO term: transmembrane receptor protein tyrosine kinase activator activity
Binds to and increases the activity of a transmembrane receptor protein tyrosine kinase.
Identifier: GO:0030297
Parent terms: is a protein tyrosine kinase activator activity; is a signaling receptor activator activity
